# transcription initiation at mitochondrial promoter

Organism: Gallus gallus
Source: Gene Ontology annotations
Aspect: biological process
Evidence codes: IBA biological aspect of ancestor; IEA electronic annotation

A transcription initiation process that takes place at a promoter on the mitochondrial chromosome.

Genes annotated directly (4):
- TFB2M (transcription factor B2, mitochondrial): involved in, IBA; IEA
- TFB1M (transcription factor B1, mitochondrial): involved in, IBA
- TFAM (transcription factor A, mitochondrial): involved in, IBA
- POLRMT (RNA polymerase mitochondrial): involved in, IEA

Identifier: GO:0006391
Synonyms: transcription initiation from mitochondrial promoter
Parent terms: is a mitochondrial RNA metabolic process; is a DNA-templated transcription initiation; part of mitochondrial transcription
